EDIL3 (Homo sapiens): relations recorded in curated interaction databases

EDIL3 interacts with ADARB1 (IntAct) [PMID 35914814]; ADGRL1 (IntAct/BioGRID) [PMID 26186194, 28514442, 33961781]; ATP6V0A2 (BioGRID) [PMID 33961781]; CCDC8 (BioGRID) [PMID 24711643]; CCL3 (BioGRID) [PMID 33961781]; CDKL1 (IntAct/BioGRID) [PMID 23602568]; CSNK1G3 (BioGRID) [PMID 33961781]; CYB5R3 (BioGRID) [PMID 31536960]; DDX39A (BioGRID) [PMID 32393512]; DGUOK (BioGRID) [PMID 26186194]; EZH2 (BioGRID) [PMID 36517590]; FBXO2 (BioGRID) [PMID 33961781]; GPM6A (BioGRID) [PMID 33961781]; HADHB (BioGRID) [PMID 31536960]; HAX1 (IntAct/BioGRID) [PMID 26186194, 28514442, 33961781]; INS (BioGRID) [PMID 32457219]; ITGAV (IntAct/BioGRID/HPRD) [PMID 11959660, 28514442]; ITGB5 (IntAct/BioGRID) [PMID 26186194, 28514442, 33961781]; KIF14 (BioGRID) [PMID 31586073]; MAPT (IntAct) [PMID 35063084]; MATN3 (BioGRID) [PMID 33961781]; MYC (BioGRID) [PMID 35013218]; NUFIP1 (IntAct/BioGRID) [PMID 26186194, 28514442, 33961781]; PAFAH1B2 (IntAct) [PMID 20360068]; RBM11 (IntAct) [PMID 35914814].
EDIL3 interacts with RSPH1 (IntAct) [PMID 35914814]; RYBP (IntAct) [PMID 34316702]; SLC38A6 (BioGRID) [PMID 33961781]; TF (IntAct/BioGRID) [PMID 26186194, 28514442]; TGOLN2 (BioGRID) [PMID 35696571]; TRIM67 (BioGRID) [PMID 36215168]; UBE2O (BioGRID) [PMID 36273042]; ZBTB18 (IntAct) [PMID 35800763]; ZNF496 (IntAct/BioGRID) [PMID 28514442, 33961781].